anaphase-promoting complex binding
Drosophila melanogaster, Gene Ontology annotations

Binding to an anaphase-promoting complex. A ubiquitin ligase complex that degrades mitotic cyclins and anaphase inhibitory protein, thereby triggering sister chromatid separation and exit from mitosis.

Identifier: GO:0010997
Synonyms: APC binding
Parent terms: is a protein-containing complex binding
Aspect: molecular function
Evidence codes: IBA biological aspect of ancestor; IEA electronic annotation; IPI physical interaction

Genes annotated directly (5):
- cort (cortex): enables, IPI with Cdc27 PMID:18020708; IPI with Cdc16 PMID:18020708; IEA; IBA
- Claspin (claspin): enables, IBA
- fzr (fizzy-related): enables, IEA; IBA
- fzy (fizzy): enables, IEA; IBA
- fzr2 (fizzy-related 2): enables, IEA; IBA
